GO term: cyclin D1-CDK4 complex
Species: Rattus norvegicus
Database: Gene Ontology annotations
Description: A protein complex consisting of cyclin D1 and cyclin-dependent kinase 4 (CDK4). Cyclins are characterized by periodicity in protein abundance throughout the cell cycle. Cyclin-dependent kinases represent a family of serine/threonine protein kinases that become active upon binding to a cyclin regulatory partner.
Identifier: GO:0097128
Parent terms: is a cyclin-dependent protein kinase holoenzyme complex
Aspect: cellular component
Evidence codes: IBA biological aspect of ancestor; IEA electronic annotation; ISO sequence orthology

Genes annotated directly (2):
- Ccnd1 (cyclin D1): part of, IEA; ISO
- Cdk4 (cyclin-dependent kinase 4): part of, IBA; ISO
